Organism: Mus musculus
Source: miEAA, GO Annotations indirect mature

microRNAs (7):
mmu-miR-124-3p, mmu-miR-16-5p, mmu-miR-199b-3p, mmu-miR-181a-5p, mmu-miR-133a-5p, mmu-miR-34c-5p, mmu-miR-34b-5p

microRNA set: regulation of reproductive process (GO:2000241)
